Organism: Mus musculus
Source: miEAA, GO Annotations indirect mature

microRNAs (2):
mmu-miR-129-5p, mmu-miR-3064-3p

microRNA set: single base insertion or deletion binding (GO:0032138)
